# kinetochore assembly

Organism: Schizosaccharomyces pombe
Source: Gene Ontology annotations
Aspect: biological process
Evidence codes: IBA biological aspect of ancestor; IEA electronic annotation; IMP mutant phenotype

The aggregation, arrangement and bonding together of a set of components to form the kinetochore, a multisubunit complex that is located at the centromeric region of DNA and provides an attachment point for the spindle microtubules.

Genes annotated directly (2):
- cnp3 (centromere protein): involved in, IMP PMID:19758558; IEA; IBA
- cnp20 (centromere receptor protein cnp20): involved in, IMP PMID:34810257; IEA

Genes annotated directly: involved in, IBA (6):
cnp1, hht1, hht2, hht3, mis12, wip1

Genes annotated directly: involved in, IEA (4):
mhf2 mal2 fta3 sim4

Further genes annotated to more specific terms (27):
ams2 ani1 arp8 cdc20 cnl2 fta1 fta2 fta4 fta6 fta7 hrp1 iec1 iec3 ies2 ies6 ino80 mis15 mis16 mis17 mis18 mis19 mis20 mis6 raf1 raf2
scm3 sim3

Identifier: GO:0051382
Parent terms: is a kinetochore organization; is a protein-containing complex assembly; is a membraneless organelle assembly
Child terms with annotated genes: CENP-A containing chromatin assembly (31)
